Organism: Homo sapiens
Source: Harmonizome dataset GeneRIF Biological Term Annotations
Set type: biological term
Association: gene-biological term associations from literature-supported statements describing functions of genes
Measurement: association by literature curation

Genes (10):
AGTR1, AMN, APOA1, CBLIF, CLCN5, CUBN, FRZB, LRP2, LRP2BP, PID1

Gene set: cubilin
